Organism: Homo sapiens
Source: Alliance of Genome Resources disease annotations
Evidence codes: IAGP association of genotype and phenotype; IEA electronic annotation

Associated genes (2):
- F2 (coagulation factor II, thrombin): implicated, IAGP PMID:1349838; IAGP PMID:14629473; IAGP PMID:8839854; 2 more
- F7 (coagulation factor VII): marker via orthology, IEA based on F7 (Rno)

Disease: prothrombin deficiency
A thrombophilia that is characterized by bleeding symptoms due to low levels of circulating prothrombin, and has material basis in autosomal recessive inheritance of homozygous or compound heterozygous mutation in the gene encoding coagulation factor II, also known as prothrombin, on chromosome 11p11.
Identifier: DOID:2235
Synonyms: congenital factor II deficiency; factor II deficiencies; factor II deficiency; hypoprothrombinemia; hypoprothrombinemias
Parent terms: is a autosomal recessive disease; is a hemorrhagic disease; is a thrombophilia; is a Inherited Blood Coagulation Disease; is a Coagulation Protein Disorders
